# axon terminus

Organism: Homo sapiens
Source: Gene Ontology annotations
Aspect: cellular component
Evidence codes: IBA biological aspect of ancestor; IDA direct assay; IEA electronic annotation; ISS sequence or structural similarity

Terminal inflated portion of the axon, containing the specialized apparatus necessary to release neurotransmitters. The axon terminus is considered to be the whole region of thickening and the terminal button is a specialized region of it.

Genes annotated directly (13):
- BLOC1S6 (biogenesis of lysosomal organelles complex 1 subunit 6): is active in, IEA
- CDH8 (cadherin 8): is active in, IBA | located in, IEA
- IGSF3 (immunoglobulin superfamily member 3): is active in, IEA
- KCNA2 (potassium voltage-gated channel subfamily A member 2): is active in, IBA | located in, ISS; IEA
- NPFF (neuropeptide FF-amide peptide precursor): is active in, IBA | located in, IEA
- RAB5A (RAB5A, member RAS oncogene family): located in, ISS (part of hippocampal neuron)
- SCN9A (sodium voltage-gated channel alpha subunit 9): located in, IDA PMID:30795902
- SLC1A1 (solute carrier family 1 member 1): located in, IDA PMID:9409715; ISS (part of hippocampal neuron; part of CA1 field of hippocampus; part of presynapse)
- SLC4A8 (solute carrier family 4 member 8): located in, ISS (part of brain); IEA
- SLC8A1 (solute carrier family 8 member A1): located in, ISS (part of CA1 field of hippocampus)
- SLC8A2 (solute carrier family 8 member A2): located in, ISS (part of CA1 field of hippocampus); IEA
- SLC8A3 (solute carrier family 8 member A3): located in, ISS (part of CA1 field of hippocampus); IEA
- SNCA (synuclein alpha): is active in, IBA | located in, IEA

Genes annotated directly: located in, IEA (28):
ADRA2A, BIN1, CASR, CHRM1, DRD2, ELK1, EPHA4, GAD1, GNRH1, GOT1, HCN1, ITGA2, KCNA6, KCNAB2, KCNK2, NTSR1, OPRD1, OPRK1, PENK, SEPTIN6, SLC17A8, SLC6A3, SRSF10, TACR3, TANC1,
TPBG, UCN, UCN3

Genes annotated directly: is active in, IBA (9):
SNCG NTRK2 KCNC3 KCNC4 KCNC1 SNCB NTS KCNC2 CRHR2

Genes annotated directly: located in, ISS (5):
PACSIN1, GPER1, CRHBP, FMR1, PTPRN

Genes annotated directly: located in, ISS; IEA (5):
PRRT2 ROR1 KCNA1 SLC4A10 FLRT3

Further genes annotated to more specific terms (54):
AAK1, ACTB, ACTG1, ADORA1, AP1S1, AP3D1, CABP4, CAD, CALB1, CALB2, CALM1, CALM2, CALM3, CNGB1, CPLX1, CPLX2, CPLX3, CPLX4, GHRH, GRIK2, GRIK3, GRIN1, ITSN1, LRRK2, MICAL1,
MPP4, NAPA, NAPB, NMU, NOS1, NPY, OPHN1, OXT, PRKCB, PRKCG, PRKN, PRNP, PRSS12, RAB3A, SCGN, SLC18A1, SLC18A2, SLC18A3, SLC32A1, SYNJ1, SYP, TBC1D24, TNN, TPRG1L, TSPOAP1,
UNC13A, UNC13B, UNC13C, USH2A

Identifier: GO:0043679
Synonyms: axon terminal; nerve ending
Parent terms: is a neuron projection terminus; is a presynapse; part of distal axon
Child terms with annotated genes: terminal bouton (47); calyx of Held (19); cone cell pedicle (2)
